Gene list: bh4
Species: Homo sapiens
Database: Harmonizome dataset GeneRIF Biological Term Annotations
Set type: biological term
Association: gene-biological term associations from literature-supported statements describing functions of genes
Measurement: association by literature curation

Genes (11):
- GCH1 (GTP cyclohydrolase 1)
- SNCA (synuclein alpha)
- BCL2 (BCL2 apoptosis regulator)
- DHFR (dihydrofolate reductase)
- TNF (tumor necrosis factor)
- PAH (phenylalanine hydroxylase)
- ITPR3 (inositol 1,4,5-trisphosphate receptor type 3)
- GCHFR (GTP cyclohydrolase I feedback regulator)
- NOS3 (nitric oxide synthase 3)
- IFNG (interferon gamma)
- PTS (6-pyruvoyltetrahydropterin synthase)
